Organism: Homo sapiens
Source: miEAA, NPInter mature

microRNAs (3):
- hsa-miR-335-3p
- hsa-miR-379-3p
- hsa-miR-6835-3p

microRNA set: SLC51A
